Organism: Canis lupus familiaris
Source: Gene Ontology annotations
Aspect: biological process
Evidence codes: IBA biological aspect of ancestor

Genes annotated directly: involved in, IBA (6):
A0A8I3PCP6, A0A8I3NVJ3, CD300LF, LOC119873404, LOC100686711, LOC100855449

Further genes annotated to more specific terms (162):
A0A8I3P6P0, CD79B, CD19, CD3G, RELA, S100A14, IFIH1, KHDRBS1, CLPB, PRAM1, BCL10, LCK, TIFA, SKAP1, MALT1, CD14, TLR1, C3, HMGB1, NLRP1, NOD1, SPPL3, TIFAB, MAPKAPK3, PRKD2,
RC3H1, CTLA4, UNC93B1, GPLD1, CD3E, TXK, PIK3AP1, VTCN1, CLEC2B, FYB1, ECSIT, GATA3, BCL2, DHX58, TLR2, LOC119877539, TIRAP, TLR3, CMKLR1, MAPKAPK2, MYD88, RNF144A, LOC482199, MOG, TLR8,
OAS3, A0A8I3PXC6, C5AR1, LTB4R, TLR9, EIF2B5, TLR5, LY96, CHUK, NFKBIZ, CD79A, IPO5, TEC, PRKCB, WNK1, EIF2B2, PLCG2, IRAK2, SH2B2, LIME1, CMKLR2, TLR7, KLRD1, TRIM25, LAT,
RIPK2, RPS6KA3, LOC100856021, TICAM2, FPR2, PRKCE, NFKBIA, CARD8, BTN1A1, OAS1, C3AR1, SIVA1, SOS1, THEMIS, LRTM1, TLR4, LAT2, THEMIS2, ALPK1, PTGDR2, CD28, NFAM1, CD247, PYCARD, IRAK1,
MYO1G, ABL1, SYK, DENND1B, NOD2, LOC100683252, TRAF3IP3, SLC39A6, LACC1, ZAP70, BTNL2, BLK, CD4, FCER2, NR1H4, TRIL, RNF135, GPR33, ERMAP, NR4A3, PHB1, ITK, A0A8I3P5W8, AP3B1, BAG6,
PTPRC, RGCC, RNF31, INAVA, NOS2, TNIP2, RC3H2, NLRP6, A0A8I3RZG6, LCP2, RAB11FIP2, A0A8I3NH79, BTNL9, C5AR2, A0A8I3PNS2, TICAM1, FFAR2, NFATC2, CGAS, IRF3, CD276, LOC482200, HAVCR2, ICOSLG, LRRC19,
PTPN22, IFNG, LAX1, LBP, BTN2A2, FCER1G, MAVS, EIF2B1, BTK, CD3D, NCR3, LOC119866326

GO term: immune response-activating signaling pathway
The series of molecular signals generated by a ligand binding to its receptor that lead to the activation or perpetuation of an immune response.
Identifier: GO:0002757
Synonyms: immune response-activating signal transduction
Parent terms: is a activation of immune response; is a immune response-regulating signaling pathway
Child terms with annotated genes: immune response-activating cell surface receptor signaling pathway (123); innate immune response-activating signaling pathway (73)
